retina (part 6 of 9)
Mus musculus, Alliance of Genome Resources curated wild-type expression

Identifier: EMAPA:17168
Parent terms: part of eye; part of eye posterior segment
Child terms with annotated genes: embryonic fissure (4); intraretinal space (3); optic disc (16); neural retina (2455); retina epithelium (667); retina limiting lamina (6); retina blood vessel (20)
Aspect: anatomical structure
Further genes annotated only to more specific terms: 1128

Genes expressed here, continued:
- Ccnd1: (TS26, immunohistochemistry) PMID:22411557; (TS28, RNA in situ) PMID:16602821; 18 more
- Thoc2l: (TS28, RNA in situ) PMID:16602821; (TS23, RNA in situ) PMID:16602821
- Itm2c: (TS28, RNA in situ) PMID:16602821
- Aggf1: (TS27, RNA in situ) PMID:16033648
- Il33: (TS26, immunohistochemistry) PMID:24076135
- Pyroxd1: (TS28, RNA in situ) PMID:16602821; (TS23, RNA in situ) PMID:16602821
- Pdgfa: (TS19, RNA in situ) PMID:1451656; (TS20, immunohistochemistry) PMID:7649812; 1 more
- Sirt7: (TS28, RT-PCR) PMID:30166529; (TS25, RT-PCR) PMID:30166529; 4 more
- Zcchc13: (TS27, RNA in situ) PMID:16033648; (TS21, RNA in situ) PMID:16033648
- Cacna1c: (TS28, knock-in reporter)
- Socs4: (TS24, RT-PCR) PMID:29361558; (TS23, RNA in situ) PMID:21267068; 3 more
- Pkd1: (TS28, RNA in situ) PMID:16602821; (TS23, RNA in situ) PMID:16602821
- Cxcr5: (TS28, RNA in situ) PMID:16602821; (TS23, RNA in situ) PMID:16602821
- Tgfbr1: (TS22, RNA in situ) PMID:14681479; (TS28, knock-in reporter)
- Lyz2: (TS28, RT-PCR) PMID:23341629
- Rims4 (regulating synaptic membrane exocytosis 4): (TS28, RNA in situ) PMID:16602821; (TS23, RNA in situ) PMID:16602821
- Jarid2: (TS22, RNA in situ) PMID:14681479
- Gas1: (TS22, RNA in situ) PMID:11231094; (TS17, RNA in situ) PMID:11456441; 2 more
- Nkain4 (Na+/K+ transporting ATPase interacting 4): (TS22, RNA in situ) PMID:14681479; (TS23, RNA in situ) PMID:16602821; 1 more
- Ddx17: (TS23, RNA in situ) PMID:21267068; (TS23, RNA in situ) PMID:16602821; 1 more
- Lrp4: (TS28, RT-PCR) PMID:23341629
- Sort1: (TS28, RNA in situ) PMID:16602821
- Aadac: (TS22, RNA in situ) PMID:14681479
- Mettl2: (TS23, RNA in situ) PMID:16602821; (TS22, RNA in situ) PMID:14681479; 1 more
- Rbp3: (TS19, RNase protection) PMID:8313988; (TS26, RT-PCR) PMID:21779340; 9 more
- Abcd2 (ATP-binding cassette, sub-family D member 2): (TS22, RNA in situ) PMID:14681479; (TS28, RT-PCR) PMID:21779340
- Abr: (TS23, RNA in situ) PMID:16602821; (TS28, RNA in situ) PMID:16602821
- Prickle2: (TS25, RNA in situ) PMID:16487141
- Mtmr14: (TS28, RT-PCR) PMID:23341629
- Chrnb2: (TS22, RNA in situ) PMID:14681479; (TS28, RNA in situ) PMID:16602821; 1 more
- Mesp1: (TS21, RNA in situ) PMID:15618518; (TS28, RT-PCR) PMID:23341629
- Fat1: (TS24, RNA in situ) PMID:10741417; (TS20, RNA in situ) PMID:30862798; 1 more
- Rab21: (TS28, RT-PCR) PMID:21779340
- Syn2: (TS28, RNA in situ) PMID:16602821
- Slit3: (TS28, RNA in situ) PMID:15226823
- Glg1: (TS22, RT-PCR) PMID:14973295
- Marveld3: (TS28, RT-PCR) PMID:23341629
- Nrtn: (TS22, RNA in situ) PMID:14681479; (TS28, RNA in situ) PMID:16602821; 1 more
- Hif1a: (TS28, RNA in situ) PMID:16602821; (TS23, RNA in situ) PMID:16602821
- Gps1: (TS22, RNA in situ) PMID:15226823; (TS27, RNA in situ) PMID:15226823; 2 more
- Naip5: (TS28, RNA in situ) PMID:16602821
- Hsd11b1: (TS22, RNA in situ) PMID:14681479
- Ano6: (TS20, RNA in situ) PMID:19059364; (TS22, RNA in situ) PMID:19059364; 1 more
- Elmo2: (TS23, RNA in situ) PMID:16602821; (TS28, RNA in situ) PMID:16602821
- Camkk1: (TS28, RNA in situ) PMID:16602821; (TS23, RNA in situ) PMID:16602821
- Sf3b6: (TS27, RNA in situ) PMID:16033648; (TS21, RNA in situ) PMID:16033648
- Ebf3 (early B cell factor 3): (TS20, RNA in situ) PMID:17444492; (TS21, RNA in situ) PMID:9389446; 2 more
- Klhl25: (TS26, RNA in situ) PMID:15226823; (TS27, RNA in situ) PMID:15226823; 1 more
- Park7: (TS28, RNA in situ) PMID:16602821; (TS23, RNA in situ) PMID:16602821
- Supt6: (TS27, RNA in situ) PMID:16033648
- Itsn1: (TS22, RNA in situ) PMID:14681479
- Srek1ip1: (TS21, RNA in situ) PMID:16033648; (TS27, RNA in situ) PMID:16033648
- Csf1r: (TS28, RNA in situ) PMID:16602821; (TS23, RNA in situ) PMID:16602821
- Csad: (TS27, RNA in situ) PMID:16033648; (TS21, RNA in situ) PMID:16033648
- Trappc10: (TS22, RNA in situ) PMID:14681479
- Bmpr2: (TS23, RNA in situ) PMID:16602821; (TS28, RNA in situ) PMID:16602821
- Igfbp5: (TS28, RNA in situ) PMID:16602821; (TS23, RNA in situ) PMID:16602821
- Glcci1: (TS28, RNA in situ) PMID:15226823
- Kras: (TS21, RNA in situ) PMID:15558479
- Pabir2: (TS23, RNA in situ) PMID:16602821; (TS28, RNA in situ) PMID:16602821
- Foxo3: (TS28, RNA in situ) PMID:16602821; (TS22, RNA in situ) PMID:14681479; 1 more
- Setd5: (TS22, RNA in situ) PMID:14681479; (TS28, RT-PCR) PMID:24562769
- Sirt1: (TS27, RT-PCR) PMID:30166529; (TS28, RT-PCR) PMID:30166529; 5 more
- Glul: (TS22, RNA in situ) PMID:14681479; (TS28, RT-PCR) PMID:17044933; 15 more
- Tmem141: (TS28, RT-PCR) PMID:23341629
- Dpm1: (TS22, RNA in situ) PMID:14681479
- Tacr3: (TS22, RNA in situ) PMID:14681479
- Psap: (TS28, RNA in situ) PMID:7992842; (TS22, RNA in situ) PMID:14681479
- Fgf14: (TS22, RNA in situ) PMID:17953485; (TS22, RNA in situ) PMID:14681479
- Atp5pb: (TS22, RNA in situ) PMID:14681479
- Pabpc5: (TS27, RNA in situ) PMID:16033648
- Hsd17b2: (TS28, RT-PCR) PMID:23341629
- Sppl3: (TS28, RNA in situ) PMID:16602821; (TS23, RNA in situ) PMID:16602821
- Pnn: (TS28, western) PMID:16427813
- Phpt1: (TS22, RNA in situ) PMID:14681479
- Cacna1s: (TS23, RNA in situ) PMID:16602821; (TS28, RNA in situ) PMID:16602821
- Srgap2: (TS28, RNA in situ) PMID:16602821; (TS23, RNA in situ) PMID:16602821
- Zfp57: (TS22, RNA in situ) PMID:15226823; (TS24, RNA in situ) PMID:15226823; 4 more
- Mir93: (TS24, RNA in situ) PMID:33898453; (TS27, RNA in situ) PMID:33898453; 1 more
- Sorcs2: (TS26, RNA in situ) PMID:24715575; (TS28, RNA in situ) PMID:15226823
- Prkn (parkin RBR E3 ubiquitin protein ligase): (TS28, RNA in situ) PMID:16602821; (TS23, RNA in situ) PMID:16602821
- Zfand6: (TS21, RNA in situ) PMID:15618518
- Nfia: (TS22, RNA in situ) PMID:14681479; (TS27, RNA in situ) PMID:15618518
- Pnrc2: (TS28, RT-PCR) PMID:23341629
- Gna13: (TS23, RNA in situ) PMID:16602821; (TS28, RNA in situ) PMID:16602821
- Trim9: (TS28, RNA in situ) PMID:16602821; (TS23, RNA in situ) PMID:16602821; 2 more
- Prpf40a: (TS23, RNA in situ) PMID:16602821; (TS28, RNA in situ) PMID:16602821; 1 more
- Ndufs7: (TS24, RT-PCR) PMID:31609468; (TS28, RT-PCR) PMID:31609468; 1 more
- Rho: (TS28, RT-PCR) PMID:16868010; (TS28, RT-PCR) PMID:15028285; 24 more
- Apoe: (TS23, RNA in situ) PMID:16602821; (TS28, RNA in situ) PMID:16602821; 1 more
- Nck2: (TS23, RNA in situ) PMID:16602821; (TS28, RNA in situ) PMID:16602821
- Zcchc7: (TS23, RNA in situ) PMID:21267068; (TS27, RNA in situ) PMID:16033648; 1 more
- Cpsf7: (TS28, RNA in situ) PMID:16110338; (TS21, RNA in situ) PMID:16033648; 1 more
- Mir96: (TS26, RT-PCR) PMID:17597072; (TS22, RT-PCR) PMID:17597072; 5 more
- Plcl2: (TS22, RNA in situ) PMID:14681479
- Dmtn: (TS23, RNA in situ) PMID:16602821; (TS28, RNA in situ) PMID:16602821
- Efna2: (TS28, RNA in situ) PMID:16602821; (TS23, RNA in situ) PMID:16602821; 1 more
- Cln6: (TS28, RNA in situ) PMID:16602821; (TS28, RNA in situ) PMID:15226823; 3 more
- Crb3: (TS28, RNA in situ) PMID:16602821
- Rpl13 (ribosomal protein L13): (TS28, RT-PCR) PMID:23341629
- Tagln3 (transgelin 3): (TS28, RNA in situ) PMID:16602821; (TS23, RNA in situ) PMID:16602821
- Zfp647: (TS23, RNA in situ) PMID:21267068
- Rpl21: (TS24, RNA in situ) PMID:20043235
- Dhx58: (TS28, RNA in situ) PMID:16602821; (TS23, RNA in situ) PMID:16602821
- Ednrb: (TS23, RNA in situ) PMID:16602821; (TS28, RNA in situ) PMID:16602821
- Brd2: (TS26, RNA in situ) PMID:15226823; (TS21, RNA in situ) PMID:15618518; 3 more
- Mios: (TS28, RT-PCR) PMID:23341629
- Rpl23: (TS28, RNA in situ) PMID:15226823; (TS27, RNA in situ) PMID:15226823; 1 more
- Trp63: (TS28, RT-PCR) PMID:22714890; (TS28, western) PMID:22714890
- Hes3: (TS22, RNA in situ) PMID:14681479
- Pfkm: (TS22, RNA in situ) PMID:14681479
- Taf3: (TS22, RNA in situ) PMID:14681479
- Epha1: (TS23, RNA in situ) PMID:16602821; (TS28, RNA in situ) PMID:16602821
- Bsn: (TS28, RNA in situ) PMID:16602821
- Smyd2: (TS23, RNA in situ) PMID:21267068
- Cdk4: (TS27, western) PMID:17699765; (TS23, RNA in situ) PMID:16602821; 2 more
- Camk4: (TS28, RNA in situ) PMID:16602821; (TS23, RNA in situ) PMID:16602821
- Pdgfrb (platelet derived growth factor receptor, beta polypeptide): (TS22, immunohistochemistry) PMID:8011581; (TS21, immunohistochemistry) PMID:8011581
- Skp1: (TS21, RNA in situ) PMID:15618518
- Dach1: (TS28, immunohistochemistry) PMID:28779009; (TS19, RNA in situ) PMID:11804780; 12 more
- Cdh22: (TS28, RNA in situ) PMID:16602821
- Dll4: (TS20, knock-in reporter) PMID:15923152; (TS22, knock-in reporter) PMID:15923152; 3 more
- Mir185: (TS27, RT-PCR) PMID:17597072; (TS22, RT-PCR) PMID:17597072; 2 more
- Tbx5: (TS20, RNA in situ) PMID:11830579; (TS20, RNA in situ) PMID:11726608; 4 more
- Tbc1d24: (TS23, RNA in situ) PMID:21267068
- Rnf187: (TS20, RNA in situ) PMID:15226823; (TS21, RNA in situ) PMID:15618518
- Lrp5: (TS22, RNA in situ) PMID:14681479
- Zbtb18: (TS28, RNA in situ) PMID:16602821; (TS23, RNA in situ) PMID:16602821; 2 more
- Atp6v1d: (TS22, RNA in situ) PMID:14681479
- Zic2: (TS26, RT-PCR) PMID:22024047; (TS27, immunohistochemistry) PMID:20676059; 10 more
- Trim2: (TS28, RNA in situ) PMID:16602821; (TS23, RNA in situ) PMID:16602821; 2 more
- Gtf3c2: (TS22, RNA in situ) PMID:14681479
- Fgf15: (TS24, RNA in situ) PMID:11180952; (TS24, RNA in situ) PMID:9310317; 5 more
- Pcna: (TS22, immunohistochemistry) PMID:21830221; (TS22, immunohistochemistry) PMID:24095902; 10 more
- Qki: (TS21, RNA in situ) PMID:16033648; (TS27, RNA in situ) PMID:16033648
- Nr4a2: (TS27, RNA in situ) PMID:15618518; (TS28, RNA in situ) PMID:16602821
- Dnmt1: (TS26, RNA in situ) PMID:9794235; (TS28, RNA in situ) PMID:16602821; 1 more
- mt-Co3: (TS28, RNA in situ) PMID:15226823; (TS22, RNA in situ) PMID:14681479; 1 more
- Pabpn1: (TS21, RNA in situ) PMID:16033648; (TS28, RNA in situ) PMID:16602821; 2 more
- Nudt2: (TS22, RNA in situ) PMID:14681479
- Ywhaz: (TS23, RNA in situ) PMID:16602821; (TS28, RNA in situ) PMID:16602821
- Mrps22: (TS23, RNA in situ) PMID:16602821; (TS28, RNA in situ) PMID:16602821
- Psmd2: (TS27, RNA in situ) PMID:15226823
- Tektip1: (TS28, RNA in situ) PMID:15226823
- Id1: (TS21, RNA in situ) PMID:15618518
- Rps10 (ribosomal protein S10): (TS28, RT-PCR) PMID:23341629
- Fubp3: (TS22, RNA in situ) PMID:14681479
- Zfp568: (TS23, RNA in situ) PMID:16602821
- Nr2f2: (TS27, northern) PMID:10490294; (TS24, northern) PMID:10490294; 14 more
- Rbm10: (TS21, RNA in situ) PMID:16033648; (TS27, RNA in situ) PMID:16033648
- Sh3rf3: (TS23, RNA in situ) PMID:21267068
- Sox4: (TS22, RNA in situ) PMID:14681479; (TS22, RNA in situ) PMID:18403418; 5 more
- Entpd6: (TS22, RNA in situ) PMID:14681479
- Tbx21 (T-box 21): (TS21, RNA in situ) PMID:15618518
- Cat: (TS22, RNA in situ) PMID:14681479
- Tor1aip2: (TS22, RNA in situ) PMID:20623326
- Pbld1: (TS28, RT-PCR) PMID:21441919
- Rbm45: (TS21, RNA in situ) PMID:16033648; (TS27, RNA in situ) PMID:16033648
- Gdi1: (TS23, RNA in situ) PMID:21267068; (TS24, RNA in situ) PMID:7543319
- Olfm1: (TS28, RNA in situ) PMID:16602821; (TS28, RT-PCR) PMID:15163632; 1 more
- Cd164: (TS28, RT-PCR) PMID:23341629
- Smad6: (TS28, RT-PCR) PMID:30098998; (TS28, RNA in situ) PMID:16602821; 1 more
- Dlg3: (TS23, RNA in situ) PMID:16602821; (TS28, RNA in situ) PMID:16602821
- Syt4 (synaptotagmin IV): (TS21, RT-PCR) PMID:30333037; (TS22, RNA in situ) PMID:14681479; 1 more
- Dll1: (TS23, RNA in situ) PMID:16602821; (TS23, RNA in situ) PMID:21267068; 5 more
- Gpatch4: (TS27, RNA in situ) PMID:16033648; (TS21, RNA in situ) PMID:16033648
- Crk: (TS28, RNA in situ) PMID:16602821
- Arvcf: (TS28, RNA in situ) PMID:16602821; (TS23, RNA in situ) PMID:16602821
- Nkx2-1 (NK2 homeobox 1): (TS22, RNA in situ) PMID:14681479; (TS28, RNA in situ) PMID:16602821; 1 more
- Nherf1: (TS28, RT-PCR) PMID:23341629
- Idh3a: (TS22, RNA in situ) PMID:14681479
- Arhgap11a: (TS22, RNA in situ) PMID:14681479
- Dvl3: (TS25, RNA in situ) PMID:16487141
- Galnt14: (TS22, RNA in situ) PMID:14681479
- Notch1: (TS23, RNA in situ) PMID:21267068; (TS21, RNA in situ) PMID:1425352; 9 more
- Usp14: (TS28, RNA in situ) PMID:16602821; (TS23, RNA in situ) PMID:16602821
- Arid3b (AT-rich interaction domain 3B): (TS21, RNA in situ) PMID:15618518
- B930036G03Rik: (TS24, RNA in situ) PMID:15226823
- Mapk8ip3: (TS28, RNA in situ) PMID:16110338
- Mettl6: (TS22, RNA in situ) PMID:14681479
- Mir128-2: (TS26, RT-PCR) PMID:19933188; (TS28, RT-PCR) PMID:19933188; 1 more
- Zscan21: (TS21, RNA in situ) PMID:15618518
- Ppm1g: (TS28, knock-in reporter)
- Ostc: (TS24, RNA in situ) PMID:15226823; (TS26, RNA in situ) PMID:15226823
- Pnpo: (TS22, RNA in situ) PMID:14681479
- Pde5a: (TS22, RNA in situ) PMID:14681479
- Eaf2: (TS23, RNA in situ) PMID:14517999
- Gna15: (TS28, RT-PCR) PMID:8858601
- Cdk5r2: (TS28, RNA in situ) PMID:15226823
- Atp1a2 (ATPase, Na+/K+ transporting, alpha 2 polypeptide): (TS22, RNA in situ) PMID:14681479; (TS28, RNA in situ) PMID:16602821
- 2410002F23Rik: (TS23, RNA in situ) PMID:16602821; (TS28, RNA in situ) PMID:16602821; 1 more
- Asph: (TS28, RT-PCR) PMID:23341629
- Eps15l1: (TS20, immunohistochemistry) PMID:10906484; (TS22, immunohistochemistry) PMID:10906484
- Ldb3: (TS22, RNA in situ) PMID:14681479
- Bmp4: (TS20, RNA in situ) PMID:23624311; (TS28, RNA in situ) PMID:16602821; 1 more
- Ankrd54: (TS23, RNA in situ) PMID:16602821; (TS28, RNA in situ) PMID:16602821
- Rpp14: (TS22, RNA in situ) PMID:14681479
- Cmklr1: (TS23, RNA in situ) PMID:16602821; (TS28, RNA in situ) PMID:16602821
- Atg3: (TS23, RNA in situ) PMID:16602821; (TS28, RNA in situ) PMID:16602821
- Lamc1: (TS28, immunohistochemistry) PMID:22222602; (TS22, immunohistochemistry) PMID:17462874; 4 more
- Hmgn1: (TS27, RT-PCR) PMID:18502697; (TS28, RT-PCR) PMID:18502697; 1 more
- Lmo2: (TS22, RNA in situ) PMID:14681479
- Nrcam: (TS22, RNA in situ) PMID:14681479; (TS21, immunohistochemistry) PMID:27172884; 1 more
- Nhlh2: (TS27, RNA in situ) PMID:17444492; (TS23, RNA in situ) PMID:14578122; 3 more
- Ppp1r1b: (TS28, RNA in situ) PMID:16602821; (TS23, RNA in situ) PMID:16602821
- Prim2: (TS22, RNA in situ) PMID:14681479
- Cdk5: (TS22, RNA in situ) PMID:14681479; (TS28, RNA in situ) PMID:16602821; 1 more
- Lamc2: (TS28, immunohistochemistry) PMID:22222602
- Numbl: (TS21, RNA in situ) PMID:23197712; (TS25, RNA in situ) PMID:23197712; 7 more
- Cdca8: (TS28, RNA in situ) PMID:15226823
- Epha7: (TS23, RNA in situ) PMID:16602821
- Alg2: (TS22, RNA in situ) PMID:14681479
- Unc13b: (TS28, RNA in situ) PMID:16602821; (TS23, RNA in situ) PMID:16602821
- Lrfn2: (TS28, RNA in situ) PMID:16602821; (TS23, RNA in situ) PMID:16602821
- Plxnb2: (TS22, RNA in situ) PMID:15661641; (TS22, RNA in situ) PMID:14681479
- Pdpn: (TS28, RT-PCR) PMID:23341629; (TS23, RNA in situ) PMID:16602821; 1 more
- Uros: (TS22, RNA in situ) PMID:14681479
- Dazl: (TS21, RNA in situ) PMID:16033648
- Dmwd: (TS22, RNA in situ) PMID:7633444; (TS27, RNA in situ) PMID:7633444
- Ip6k2: (TS22, RNA in situ) PMID:14681479
- Mgp: (TS22, RNA in situ) PMID:14681479
- Palm: (TS28, RT-PCR) PMID:15969763; (TS23, RNA in situ) PMID:21267068; 1 more
- Hmga1: (TS20, RNA in situ) PMID:8957086; (TS27, RT-PCR) PMID:31609468; 3 more
- Sema4c: (TS27, RNA in situ) PMID:7656991
- Grm4: (TS23, RNA in situ) PMID:16602821; (TS28, RNA in situ) PMID:16602821
- Cyp51: (TS22, RNA in situ) PMID:14681479
- Dhx30: (TS21, RNA in situ) PMID:16033648
- Dtnbp1: (TS28, RNA in situ) PMID:16602821
- P3h3: (TS20, RNA in situ) PMID:19652424
- Cnbp: (TS27, RNA in situ) PMID:16033648; (TS21, RNA in situ) PMID:16033648
- Ppp2r2d: (TS28, RNA in situ) PMID:16602821; (TS23, RNA in situ) PMID:16602821
- Gucy1a1: (TS22, RNA in situ) PMID:14681479
- Lsm3: (TS21, RNA in situ) PMID:16033648
- E2f1: (TS27, RNA in situ) PMID:15618518; (TS28, western) PMID:22714890; 2 more
- Apba2: (TS22, RNA in situ) PMID:14681479
- Trpv6: (TS23, RNA in situ) PMID:16602821; (TS28, RNA in situ) PMID:16602821
- Mir181a-2: (TS22, RNA in situ) PMID:20558617
- Tubb5: (TS28, RNA in situ) PMID:15226823
- Echs1: (TS22, RNA in situ) PMID:14681479
- Rasl10b: (TS28, RNA in situ) PMID:15226823
- Cap1: (TS23, RNA in situ) PMID:16602821; (TS28, RNA in situ) PMID:16602821
- Alyref: (TS27, RNA in situ) PMID:16033648; (TS21, RNA in situ) PMID:16033648
- Bpifa2: (TS28, RNA in situ) PMID:16602821; (TS23, RNA in situ) PMID:16602821
- Limk1: (TS20, immunohistochemistry) PMID:21167960
- Snrpa1: (TS21, RNA in situ) PMID:16033648; (TS27, RNA in situ) PMID:16033648
- Fgfr4: (TS23, RNA in situ) PMID:16602821; (TS28, RNA in situ) PMID:16602821
- Sim1: (TS28, RNA in situ) PMID:16602821
- Chdh: (TS22, RNA in situ) PMID:14681479
- Slc2a3: (TS28, RNA in situ) PMID:16602821; (TS23, RNA in situ) PMID:16602821
- Nkd2 (naked cuticle 2): (TS23, RNA in situ) PMID:16602821; (TS28, RNA in situ) PMID:16602821
- Mxd3 (Max dimerization protein 3): (TS28, RNA in situ) PMID:15226823
- Cox4i2: (TS21, RT-PCR) PMID:30333037; (TS22, RNA in situ) PMID:14681479
- Arsg: (TS26, RNA in situ) PMID:15226823; (TS28, RNA in situ) PMID:15226823; 1 more
- Tert: (TS28, western) PMID:22714890; (TS28, RT-PCR) PMID:22714890
- Npy2r: (TS28, RNA in situ) PMID:16602821; (TS23, RNA in situ) PMID:16602821
- Rgs9bp: (TS26, RNA in situ) PMID:15226823; (TS28, RT-PCR) PMID:19805139
- Rexo5: (TS21, RNA in situ) PMID:16033648
- Nrxn3: (TS22, RT-PCR) PMID:23293286
- Hgf: (TS23, RNA in situ) PMID:16602821; (TS28, RNA in situ) PMID:16602821
- Mrpl15: (TS28, RNA in situ) PMID:16602821; (TS23, RNA in situ) PMID:16602821
- Cep164: (TS20, knock-in reporter) PMID:31990917
- B3glct: (TS20, RNA in situ) PMID:27687499; (TS27, RNA in situ) PMID:27687499; 1 more
- Igf2bp1: (TS23, RNA in situ) PMID:21267068; (TS27, RNA in situ) PMID:16033648; 1 more
- Tapbp: (TS27, RNA in situ) PMID:15226823; (TS24, RNA in situ) PMID:15226823; 2 more
- Prss56 (serine protease 56): (TS28, RNA in situ) PMID:21397065; (TS28, RT-PCR) PMID:21397065
- Grin2c: (TS28, RNA in situ) PMID:16602821; (TS23, RNA in situ) PMID:16602821
- Ywhag: (TS22, RNA in situ) PMID:14681479; (TS28, RNA in situ) PMID:16602821
- Septin4: (TS28, RNA in situ) PMID:16602821; (TS23, RNA in situ) PMID:16602821
- Pnck: (TS22, RNA in situ) PMID:14681479; (TS22, RNA in situ) PMID:17953485
- Dpy19l1: (TS22, immunohistochemistry) PMID:22028030; (TS22, RNA in situ) PMID:22028030
- Arpp21: (TS28, RT-PCR) PMID:19933188; (TS27, RT-PCR) PMID:19933188; 2 more
- Prkci: (TS24, RNA in situ) PMID:16931174; (TS24, immunohistochemistry) PMID:25636444
- Nr3c1: (TS27, RNA in situ) PMID:15618518; (TS28, RNA in situ) PMID:16602821; 1 more
- Erc1: (TS24, RT-PCR) PMID:31609468; (TS28, RT-PCR) PMID:31609468; 1 more
- Hmgn3: (TS27, RT-PCR) PMID:18502697; (TS28, RT-PCR) PMID:18502697
- Avpr2: (TS28, RNA in situ) PMID:16602821; (TS23, RNA in situ) PMID:16602821
- Btg2: (TS28, RNA in situ) PMID:15226823; (TS27, RT-PCR) PMID:19191219; 1 more
- Smc1a: (TS22, RNA in situ) PMID:14681479
- Barhl2: (TS22, RNA in situ) PMID:14998930
- Fads3: (TS28, RT-PCR) PMID:23341629
- Polr1d: (TS22, RNA in situ) PMID:14681479
- Nkd1: (TS24, RNA in situ) PMID:15226823; (TS23, RNA in situ) PMID:16602821; 2 more
- Ccn4: (TS28, RT-PCR) PMID:15163632
- Ssbp4: (TS28, RT-PCR) PMID:23341629
- Bbs7: (TS28, RNA in situ) PMID:16602821; (TS23, RNA in situ) PMID:16602821
- Gnaq: (TS28, RNA in situ) PMID:16602821; (TS23, RNA in situ) PMID:16602821
- Nckap5: (TS23, RNA in situ) PMID:21267068
- Neto2: (TS28, RNA in situ) PMID:16602821
- Cetn3: (TS23, RNA in situ) PMID:21267068
- Gpi1 (glucose-6-phosphate isomerase 1): (TS22, RNA in situ) PMID:17626619; (TS22, RNA in situ) PMID:14681479
- Rbm4: (TS22, RNA in situ) PMID:14681479; (TS21, RNA in situ) PMID:16033648
- Abcb6: (TS23, RNA in situ) PMID:16602821; (TS28, RNA in situ) PMID:16602821
- Nceh1: (TS23, RNA in situ) PMID:21267068
- Dld: (TS22, RNA in situ) PMID:14681479
- Hpgds: (TS22, RNA in situ) PMID:14681479
- Naa20: (TS26, RNA in situ) PMID:15226823
- Pprc1: (TS27, RNA in situ) PMID:16033648; (TS21, RNA in situ) PMID:16033648
- Podxl2: (TS26, RNA in situ) PMID:15953540; (TS20, RNA in situ) PMID:15953540; 2 more
- Raly: (TS21, RNA in situ) PMID:16033648; (TS27, RNA in situ) PMID:16033648
- Leng8 (leukocyte receptor cluster (LRC) member 8): (TS28, RNA in situ) PMID:16602821; (TS28, RNA in situ) PMID:15226823
- Asah1: (TS23, RNA in situ) PMID:16602821; (TS28, RNA in situ) PMID:16602821; 1 more
- Apbb1: (TS22, RNA in situ) PMID:14681479
- Tbx2: (TS28, RNA in situ) PMID:15226823; (TS21, RNA in situ) PMID:15618518; 2 more
- Slc16a6 (solute carrier family 16 (monocarboxylic acid transporters), member 6): (TS28, RNA in situ) PMID:16602821; (TS23, RNA in situ) PMID:16602821
- Gemin2: (TS21, RNA in situ) PMID:16033648; (TS23, RNA in situ) PMID:16602821; 1 more
- Rufy3: (TS28, RNA in situ) PMID:16602821
- Exo1: (TS23, RNA in situ) PMID:21267068
- Eef1b2: (TS28, RNA in situ) PMID:16602821; (TS23, RNA in situ) PMID:16602821
- Ache: (TS22, RNA in situ) PMID:14681479; (TS28, RT-PCR) PMID:23341629
- Kmt5c: (TS22, RNA in situ) PMID:14681479
- Trim28: (TS21, RNA in situ) PMID:15618518; (TS23, RNA in situ) PMID:16602821; 3 more
- Kdm1b: (TS22, RNA in situ) PMID:14681479
- App: (TS28, RNA in situ) PMID:11032903; (TS22, RNA in situ) PMID:14681479
- Serpini1: (TS22, RNA in situ) PMID:15226823; (TS24, RNA in situ) PMID:15226823; 1 more
- Ubr4 (ubiquitin protein ligase E3 component n-recognin 4): (TS22, RNA in situ) PMID:14681479
- Rarres2: (TS28, RT-PCR) PMID:23341629
- Onecut1: (TS22, RNA in situ) PMID:21830221; (TS20, immunohistochemistry) PMID:21830221; 4 more
- Arfgef3: (TS28, RNA in situ) PMID:16602821; (TS23, RNA in situ) PMID:16602821
- Neurod6: (TS21, RNA in situ) PMID:15618518; (TS27, RNA in situ) PMID:15618518
- Sucla2: (TS22, RNA in situ) PMID:14681479
- Actg1: (TS28, RNA in situ) PMID:16602821
- Insm1: (TS22, RNA in situ) PMID:14681479
- Egfl7: (TS21, RNA in situ) PMID:14592969
- Mir126a: (TS28, RT-PCR) PMID:24562769
- Lhx5 (LIM homeobox protein 5): (TS28, RNA in situ) PMID:16602821; (TS21, RNA in situ) PMID:15618518; 2 more
- Snrnp70 (small nuclear ribonucleoprotein 70 (U1)): (TS21, RNA in situ) PMID:16033648; (TS28, RT-PCR) PMID:21283520; 2 more
- St6galnac4: (TS22, RNA in situ) PMID:14681479
- Akap9: (TS23, RNA in situ) PMID:16602821; (TS28, RNA in situ) PMID:16602821
- Atf4: (TS22, RNA in situ) PMID:10885750; (TS22, RNA in situ) PMID:10096021; 1 more
- Ganab: (TS22, RNA in situ) PMID:14681479
- Dclre1b: (TS27, RNA in situ) PMID:16033648; (TS21, RNA in situ) PMID:16033648
- Acaca: (TS22, RNA in situ) PMID:14681479
- Stradb: (TS28, RNA in situ) PMID:16602821; (TS23, RNA in situ) PMID:16602821
- Tomm6 (translocase of outer mitochondrial membrane 6): (TS21, RNA in situ) PMID:15618518
- Lzts3: (TS28, RNA in situ) PMID:16602821; (TS23, RNA in situ) PMID:16602821
- Cdkn1b: (TS22, immunohistochemistry) PMID:16012758; (TS21, immunohistochemistry) PMID:11218061; 8 more
- Snrpf: (TS21, RNA in situ) PMID:16033648; (TS27, RNA in situ) PMID:16033648
- Krt19 (keratin 19): (TS23, RNA in situ) PMID:16602821; (TS28, RNA in situ) PMID:16602821
- Prpf8: (TS21, RNA in situ) PMID:16033648; (TS23, RT-PCR) PMID:21283520; 2 more
- Zbtb7a: (TS21, RNA in situ) PMID:15618518
- Arg2: (TS22, RNA in situ) PMID:14681479
- Rad54b: (TS22, RNA in situ) PMID:14681479
- Iqcb1: (TS28, western) PMID:15723066
- Fam216a: (TS23, RNA in situ) PMID:21267068
- Ncoa1: (TS28, RNA in situ) PMID:15226823
- Retsat: (TS26, RT-PCR) PMID:21779340
- Ntf3: (TS22, RNA in situ) PMID:14681479
- Hoxa9: (TS28, RNA in situ) PMID:16602821; (TS23, RNA in situ) PMID:16602821; 2 more
- Tlx3: (TS27, RNA in situ) PMID:15618518; (TS28, RNA in situ) PMID:16602821; 1 more
- Trnp1: (TS28, RNA in situ) PMID:15226823
- Hsp90ab1: (TS23, RNA in situ) PMID:16602821; (TS28, RNA in situ) PMID:16602821
- Slc45a3: (TS22, RNA in situ) PMID:14681479
- Abl1: (TS28, RNA in situ) PMID:15226823
- Auts2: (TS22, RNA in situ) PMID:14681479
- Eno2: (TS28, RNA in situ) PMID:16602821; (TS22, RNA in situ) PMID:14681479; 1 more
- Maoa: (TS23, RNA in situ) PMID:16602821; (TS22, RNA in situ) PMID:14681479; 1 more
- Celf2: (TS28, RNA in situ) PMID:16602821; (TS21, RNA in situ) PMID:16033648; 3 more
- Hipk2: (TS22, RNA in situ) PMID:14681479
- Dppa3: (TS28, RNA in situ) PMID:16602821
- Rnf149: (TS22, RNA in situ) PMID:14681479
- Siah2: (TS25, RNA in situ) PMID:8404535; (TS28, RNA in situ) PMID:8404535
- Avp: (TS22, RNA in situ) PMID:17953485; (TS22, RNA in situ) PMID:14681479
- Pfkfb4: (TS23, RNA in situ) PMID:16602821; (TS22, RNA in situ) PMID:14681479; 1 more
- Lpcat4: (TS22, RNA in situ) PMID:14681479
- Lpar1: (TS28, RNA in situ) PMID:16602821; (TS23, RNA in situ) PMID:16602821
- Acvr2b: (TS28, RNA in situ) PMID:16602821; (TS23, RNA in situ) PMID:21267068; 1 more
- Axl: (TS28, RNA in situ) PMID:16602821; (TS23, RNA in situ) PMID:16602821
- Snx30: (TS28, RT-PCR) PMID:23341629
- Acadm: (TS22, RNA in situ) PMID:14681479; (TS28, RNA in situ) PMID:16602821
- Atg5: (TS28, RNA in situ) PMID:16602821; (TS23, RNA in situ) PMID:16602821
- Sdhb: (TS22, RNA in situ) PMID:14681479
- Pias3: (TS28, RT-PCR) PMID:19805139
- Ddr1: (TS23, RNA in situ) PMID:16602821; (TS28, RNA in situ) PMID:15226823; 1 more
- Nr2f6: (TS23, RNA in situ) PMID:16602821; (TS21, RNA in situ) PMID:15618518; 2 more
- Kera: (TS23, RNA in situ) PMID:16602821; (TS28, RNA in situ) PMID:16602821
- Galnt1: (TS28, RNA in situ) PMID:16602821; (TS23, RNA in situ) PMID:16602821; 2 more
- Emx1: (TS28, RT-PCR) PMID:23341629
- Ccn1: (TS22, RNA in situ) PMID:14681479
- Ngfr: (TS22, RNA in situ) PMID:14681479; (TS23, immunohistochemistry) PMID:30201307; 4 more
- Irx6: (TS27, RNA in situ) PMID:15618518; (TS21, RNA in situ) PMID:15618518; 1 more
- Elovl2: (TS28, RT-PCR) PMID:15163632; (TS28, RT-PCR) PMID:19805139; 1 more
- Map2k3: (TS22, RNA in situ) PMID:14681479
- Top2a: (TS22, RNA in situ) PMID:14681479
- Cbln1: (TS28, RNA in situ) PMID:16602821
- Prkcb: (TS28, RNA in situ) PMID:16602821; (TS23, RNA in situ) PMID:16602821
- Pdzk1ip1: (TS28, RNA in situ) PMID:16602821; (TS23, RNA in situ) PMID:16602821
- Heyl: (TS27, RNA in situ) PMID:15618518
- Ppp1r11: (TS28, RNA in situ) PMID:16602821; (TS23, RNA in situ) PMID:16602821
- B4galt3: (TS22, RNA in situ) PMID:14681479
- Ptpn12: (TS24, RNA in situ) PMID:15226823; (TS27, RNA in situ) PMID:15226823; 3 more
- Sgk1: (TS24, RNA in situ) PMID:15226823
- Smarce1: (TS21, RNA in situ) PMID:15618518; (TS27, RNA in situ) PMID:15618518
- Dpysl3: (TS22, RNA in situ) PMID:14681479; (TS25, RNA in situ) PMID:10956643; 2 more
- Snrnp200: (TS27, RNA in situ) PMID:16033648; (TS21, RNA in situ) PMID:16033648
- Ppp1r14b: (TS28, RNA in situ) PMID:15226823; (TS25, RNA in situ) PMID:8670283; 2 more
- Mthfsl: (TS28, RT-PCR) PMID:23341629
- Cisd2: (TS28, RNA in situ) PMID:16602821
- Hgsnat: (TS23, RNA in situ) PMID:16602821; (TS28, RNA in situ) PMID:16602821
- Mir7-2: (TS27, RT-PCR) PMID:17597072; (TS28, RT-PCR) PMID:17597072; 2 more
- Ctsl: (TS23, RNA in situ) PMID:16602821; (TS28, RNA in situ) PMID:16602821
- Igdcc3: (TS28, RNA in situ) PMID:16602821; (TS23, RNA in situ) PMID:16602821
- Bmpr1a: (TS22, RNA in situ) PMID:14681479; (TS23, RNA in situ) PMID:16602821; 2 more
- 1810009A15Rik: (TS27, RNA in situ) PMID:15226823; (TS26, RNA in situ) PMID:15226823; 1 more
- Mlst8 (MTOR associated protein, LST8 homolog (S. cerevisiae)): (TS23, RNA in situ) PMID:16602821; (TS28, RNA in situ) PMID:16602821
- Trib2 (tribbles pseudokinase 2): (TS28, RNA in situ) PMID:16602821
- Chst1 (carbohydrate sulfotransferase 1): (TS22, RNA in situ) PMID:14681479
- Zfp385b: (TS28, RNA in situ) PMID:15226823
- Farsb: (TS22, RNA in situ) PMID:14681479
- S1pr1 (sphingosine-1-phosphate receptor 1): (TS28, RNA in situ) PMID:16602821; (TS23, RNA in situ) PMID:16602821
- Gpr183: (TS28, RNA in situ) PMID:16602821; (TS23, RNA in situ) PMID:16602821
- Nr1d1: (TS27, RT-PCR) PMID:21408158; (TS28, western) PMID:21408158; 3 more
- Peg10: (TS27, RNA in situ) PMID:16033648; (TS21, RNA in situ) PMID:16033648
- Myo1b: (TS23, RNA in situ) PMID:16602821; (TS28, RNA in situ) PMID:16602821
- Pmf1: (TS28, RNA in situ) PMID:15226823
- Xcr1: (TS23, RNA in situ) PMID:16602821; (TS28, RNA in situ) PMID:16602821
- Ppp1cc: (TS23, RNA in situ) PMID:16602821; (TS28, RNA in situ) PMID:16602821
- Pttg1: (TS23, RNA in situ) PMID:16602821; (TS28, RNA in situ) PMID:16602821
- Tspan7: (TS28, RNA in situ) PMID:16602821; (TS23, RNA in situ) PMID:16602821
- Zbtb6: (TS21, RNA in situ) PMID:15618518
- Pcyt1b: (TS22, RNA in situ) PMID:14681479; (TS28, RNA in situ) PMID:16602821; 1 more
- Taf1d: (TS22, RNA in situ) PMID:14681479
- Sox9: (TS27, RNA in situ) PMID:15618518; (TS22, RNA in situ) PMID:14681479; 2 more
- Elmo3: (TS28, RNA in situ) PMID:16602821; (TS23, RNA in situ) PMID:16602821
- Trp73: (TS28, RT-PCR) PMID:22714890
- Mettl22: (TS28, RNA in situ) PMID:16602821; (TS23, RNA in situ) PMID:16602821
